Disease: Pompe disease, infantile-onset
Species: Homo sapiens
Database: Rat Genome Database disease ontology annotations
Identifier: DOID:9009379
Synonyms: ACID ALPHA-GLUCOSIDASE DEFICIENCY, INFANTILE-ONSET; ACID MALTASE DEFICIENCY, INFANTILE-ONSET; AMD, INFANTILE-ONSET; GAA DEFICIENCY, INFANTILE-ONSET; glycogen storage disease II, infantile form; GSD2I
Parent terms: is a glycogen storage disease II
Evidence codes: IAGP association of genotype and phenotype

Genes annotated directly (1):
- GAA (alpha glucosidase): IAGP from ClinVar; IAGP from OMIM; IAGP from ClinVar PMID:15501829; 4 more
